# MORUSIN

Organism: Homo sapiens
Source: Probes & Drugs

Targets (14):
- PTPN22 (protein tyrosine phosphatase non-receptor type 22): biochemical pActivity 4.83
- ATP2A1 (ATPase sarcoplasmic/endoplasmic reticulum Ca2+ transporting 1): cellular pActivity 4.45
- ALOX5 (arachidonate 5-lipoxygenase): biochemical pActivity 4.0
- PTPA (protein phosphatase 2 phosphatase activator): biochemical pActivity 5.33
- PTGS2 (prostaglandin-endoperoxide synthase 2): biochemical pActivity 4.0
- ALOX12 (arachidonate 12-lipoxygenase, 12S type): biochemical pActivity 4.0
- PTGS1 (prostaglandin-endoperoxide synthase 1): biochemical pActivity 4.0
- ACHE (acetylcholinesterase (Yt blood group)): biochemical pActivity 5.51
- SKA: biochemical pActivity 5.93
- PTPN1 (protein tyrosine phosphatase non-receptor type 1): biochemical pActivity 4.82
- PDE4D (phosphodiesterase 4D): biochemical pActivity 6.05
- BACE1 (beta-secretase 1): biochemical pActivity 4.19; cellular pActivity 4.23
- REP: cellular pActivity 4.47
- BCHE (butyrylcholinesterase): biochemical pActivity 5.77
